Organism: Homo sapiens
Source: Alliance of Genome Resources disease annotations
Evidence codes: IAGP association of genotype and phenotype; IEA electronic annotation

Associated genes (1):
- LRIT3 (leucine rich repeat, Ig-like and transmembrane domains 3): implicated via orthology, IEA based on Lrit3 (Mmu) | implicated, IAGP

Disease: congenital stationary night blindness 1F
A congenital stationary night blindness characterized by autosomal recessive inheritance that has material basis in compound heterozygous mutation in the LRIT3 gene on chromosome 4q25.
Identifier: DOID:0110864
Synonyms: congenital stationary night blindness 1F autosomal recessive; congenital stationary night blindness, type 1F; CSNB1F; LRIT3-RELATED DISORDERS
Parent terms: is a congenital stationary night blindness; is a autosomal recessive disease
